Phenotype: viable (part 12 of 12)
Species: Saccharomyces cerevisiae S288C
Database: Saccharomyces Genome Database phenotype annotations
Description: The ability to grow under standard growth conditions. For S. cerevisiae, this means that visible colonies are formed from single cells on complete glucose medium (YPD) plates at 30 deg C under normal atmospheric conditions.
Identifier: APO:0000113
Parent terms: is a essentiality
Child terms with annotated genes: viable (doxorubicin) (1); viable (glucitol) (1); viable (calcium dichloride) (1)
Aspect: observable

Genes whose perturbation gives this phenotype, continued:
- YFR018C: null, homozygous diploid, systematic mutation set PMID:11470404; null, systematic mutation set PMID:12140549
- HCH1: null, systematic mutation set PMID:12140549
- NAB6: null, systematic mutation set PMID:12140549
- RPL36A: null, systematic mutation set PMID:12140549
- YKR015C: null, homozygous diploid, systematic mutation set PMID:11470404; null, classical genetics PMID:10375630; null, systematic mutation set PMID:12140549
- KXD1 (Kxd1p): null, systematic mutation set PMID:12140549
- YNCG0039W: null, systematic mutation set PMID:24453985
- ERI1: null, homozygous diploid PMID:12832483; null, systematic mutation set PMID:16510898
- UPA2: null, systematic mutation set PMID:12140549
- DDI1: null, systematic mutation set PMID:12140549
- COX5A (cytochrome c oxidase subunit Va): null, systematic mutation set PMID:12140549
- AAN1: null, systematic mutation set PMID:12140549
- RSM22: null, systematic mutation set PMID:12140549
- API2: null, homozygous diploid, systematic mutation set PMID:11470404; null, systematic mutation set PMID:12140549
- CHZ1: null, systematic mutation set PMID:12140549
- YGR026W: null, systematic mutation set PMID:12140549
- MTQ1: null, systematic mutation set PMID:12140549; null, classical genetics PMID:16321977
- ATC1: null, systematic mutation set PMID:12140549
- MLO1: null, homozygous diploid, systematic mutation set PMID:11470404; null, systematic mutation set PMID:12140549
- IRA2: null, systematic mutation set PMID:12140549
- TYE7 (Tye7p): null, systematic mutation set PMID:12140549
- RRT7 (Rrt7p): null, classical genetics PMID:10487931; null, homozygous diploid, systematic mutation set PMID:11470404; null, systematic mutation set PMID:12140549
- PHO23: null, classical genetics PMID:10407274; null, systematic mutation set PMID:12140549
- PUS1: null, systematic mutation set PMID:12140549
- YOL046C: null, systematic mutation set PMID:12140549
- ISA1: null, classical genetics PMID:10805735; null, systematic mutation set PMID:12140549
- ULS1 (translocase ULS1): null, systematic mutation set PMID:12140549
- COT1: null, classical genetics PMID:1508175; null, systematic mutation set PMID:12140549
- SCS3: null, systematic mutation set PMID:12140549
- SBH2: null, classical genetics PMID:8612571; null, systematic mutation set PMID:12140549; null, systematic mutation set PMID:20413493
- SVS1: null, systematic mutation set PMID:12140549
- GAT4: null, homozygous diploid, systematic mutation set PMID:11470404; null, systematic mutation set PMID:12140549
- TDA4 (Tda4p): null, systematic mutation set PMID:12140549
- YNL205C: null, homozygous diploid, systematic mutation set PMID:11470404; null, systematic mutation set PMID:12140549
- YKU70: null, systematic mutation set PMID:12140549
- TSR3: null, systematic mutation set PMID:12140549
- FPS1: null, systematic mutation set PMID:12140549
- KDX1: null, systematic mutation set PMID:12140549
- VPS17: null, systematic mutation set PMID:12140549
- DPH6 (diphthine--ammonia ligase): null, systematic mutation set PMID:12140549
- LDB7: null, systematic mutation set PMID:12140549
- YER137C: null, systematic mutation set PMID:12140549
- RPS0A: null, systematic mutation set PMID:12140549
- PIC2: null, systematic mutation set PMID:12140549
- YDR048C: null, systematic mutation set PMID:12140549
- ALF1: null, classical genetics PMID:9265649; null, systematic mutation set PMID:12140549
- SWI4 (SBF complex DNA-binding subunit SWI4): null, systematic mutation set PMID:12140549
- PAU13 (seripauperin PAU13): null, systematic mutation set PMID:12140549
- RTT106: null, systematic mutation set PMID:12140549
- YNR021W: null, systematic mutation set PMID:12140549
- FYV10: null, systematic mutation set PMID:12140549
- YJL119C: null, systematic mutation set PMID:12140549
- SWI5: null, systematic mutation set PMID:12140549
- MDG1: null, systematic mutation set PMID:12140549
- YDR095C: null, systematic mutation set PMID:12140549
- ARO1: null, systematic mutation set PMID:12140549
- PET494: null, systematic mutation set PMID:12140549
- UBP3: null, systematic mutation set PMID:12140549
- ADG3: null, systematic mutation set PMID:12140549
- MUD1: null, systematic mutation set PMID:12140549
- YAP7 (Yap7p): null, classical genetics PMID:9090058; null, systematic mutation set PMID:12140549
- YDL050C: null, systematic mutation set PMID:12140549
- YNL143C: null, systematic mutation set PMID:12140549
- YKL202W: null, systematic mutation set PMID:12140549
- YDR278C: null, systematic mutation set PMID:12140549
- APT1: null, systematic mutation set PMID:12140549
- SUP54: null, systematic mutation set PMID:24453985
- STE23: null, systematic mutation set PMID:12140549
- GID12: null, systematic mutation set PMID:12140549
- SLN1: null, classical genetics, minimal medium (SD) PMID:8211183
- TIR1: null, systematic mutation set PMID:12140549
- TOS2: null, systematic mutation set PMID:12140549; null, classical genetics PMID:14872283
- BNA6: null, systematic mutation set PMID:12140549
- TFB5: null, systematic mutation set PMID:16510898
- CSS1: null, classical genetics
- YGR226C: null, systematic mutation set PMID:12140549
- YGR035C: null, systematic mutation set PMID:12140549
- GRH1: null, systematic mutation set PMID:12140549
- MEH1: null, classical genetics PMID:10095102; null, systematic mutation set PMID:12140549
- TRM1: null, systematic mutation set PMID:12140549
- GYL1: null, systematic mutation set PMID:12140549
- GGA2: null, systematic mutation set PMID:12140549
- USA1: null, systematic mutation set PMID:12140549
- SUP19: null, systematic mutation set PMID:24453985
- YLR287C: null, systematic mutation set PMID:12140549
- HIR1: null, systematic mutation set PMID:12140549
- SNF7: null, classical genetics PMID:8224817; null, systematic mutation set PMID:12140549
- ATG31 (Atg31p): null, classical genetics PMID:11447599; null, systematic mutation set PMID:12140549; null, classical genetics, nitrogen starvation, nonessential for autophagy; viable after 3 day nitrogen starvation followed by transfer to rich medi PMID:32693712
- HOM3: null, systematic mutation set PMID:12140549
- ILT1: null, systematic mutation set PMID:12140549
- PRE9: null, systematic mutation set PMID:12140549
- CIR1: null, systematic mutation set PMID:12140549
- IZH2 (PAQR-type receptor): null, systematic mutation set PMID:12140549
- MRS2: null, systematic mutation set PMID:12140549
- SRT1: null, systematic mutation set PMID:12140549
- TYW3: null, systematic mutation set PMID:12140549
- CPR4: null, classical genetics PMID:9371805; null, systematic mutation set PMID:12140549
- YNCJ0017C (tRNA-Gly): null, systematic mutation set PMID:24453985
- RNH202: null, systematic mutation set PMID:12140549
- GLD1: null, systematic mutation set PMID:12140549
- GEF1: null, classical genetics PMID:7505388; null, systematic mutation set PMID:12140549
- YGR146C-A (uncharacterized protein): null, systematic mutation set PMID:16510898
- VBA2: null, systematic mutation set PMID:12140549
- TRM82: null, systematic mutation set PMID:12140549
- MSB4: null, systematic mutation set PMID:12140549
- ZUO1: null, systematic mutation set PMID:12140549
- RTP1: null, classical genetics, extremely impaired growth PMID:23438601
- PRM7: null, systematic mutation set PMID:12140549
- NMD2: null, systematic mutation set PMID:12140549; null, systematic mutation set PMID:15994967
- LSP1: null, systematic mutation set PMID:12140549
- NCW2 (Ncw2p): null, systematic mutation set PMID:12140549
- LYS1: null, systematic mutation set PMID:12140549
- BUD21: null, systematic mutation set PMID:12140549
- SPA2: null, classical genetics PMID:2647769; null, systematic mutation set PMID:12140549
- YDR222W: null, systematic mutation set PMID:12140549
- ATP20: null, systematic mutation set PMID:12140549
- YOR199W: null, systematic mutation set PMID:12140549
- YNL067W-B: null, systematic mutation set PMID:16510898
- MRPL15: null, systematic mutation set PMID:12140549
- REX3 (RNA exonuclease): null, classical genetics PMID:10716935; null, systematic mutation set PMID:12140549
- LAG1: null, classical genetics PMID:10198056; null, homozygous diploid, systematic mutation set PMID:11470404; null, systematic mutation set PMID:12140549
- COX9: null, systematic mutation set PMID:12140549
- MNN4: null, classical genetics PMID:9023541; null, systematic mutation set PMID:12140549
- OPY2: null, systematic mutation set PMID:12140549
- HEK2: null, systematic mutation set PMID:12140549
- MEP1: null, systematic mutation set PMID:12140549
- THI20: null, systematic mutation set PMID:12140549
- NSG2: null, systematic mutation set PMID:12140549
- RPL11B: null, systematic mutation set PMID:12140549
- ERV25: null, systematic mutation set PMID:12140549
- EOS1: null, homozygous diploid, systematic mutation set PMID:11470404; null, systematic mutation set PMID:12140549
- NST1: null, systematic mutation set PMID:12140549
- LAT1: null, systematic mutation set PMID:12140549
- RSM27: null, systematic mutation set PMID:12140549
- YNCE0012W (tRNA-Glu): null, systematic mutation set PMID:24453985
- UTH1: null, systematic mutation set PMID:12140549
- YDR061W: null, systematic mutation set PMID:12140549
- RPS12: null, systematic mutation set PMID:12140549
- ARA2: null, systematic mutation set PMID:12140549
- PEX25: null, systematic mutation set PMID:12140549
- ELO1: null, classical genetics PMID:9546663; null, systematic mutation set PMID:12140549
- MET6: null, systematic mutation set PMID:12140549
- SEO1: null, systematic mutation set PMID:12140549
- RPL22B: null, systematic mutation set PMID:12140549
- AMF1: null, systematic mutation set PMID:12140549; null, classical genetics, boron tolerance is normal PMID:19414602
- HPF1: null, classical genetics PMID:10407273; null, systematic mutation set PMID:12140549
- MFG1: null, homozygous diploid, systematic mutation set PMID:11470404; null, systematic mutation set PMID:12140549
- TEA1: null, systematic mutation set PMID:12140549
- MTF1: null, systematic mutation set PMID:12140549
- OPI3: null, systematic mutation set PMID:12140549
- GID10: null, systematic mutation set PMID:12140549
- EMP70: null, systematic mutation set PMID:12140549
- MGA1: null, systematic mutation set PMID:12140549
- NCS2: null, classical genetics PMID:10953080; null, systematic mutation set PMID:12140549
- DIC1: null, systematic mutation set PMID:12140549
- YAL065C: null, systematic mutation set PMID:12140549
- PBP2: null, classical genetics PMID:9819425; null, homozygous diploid, systematic mutation set PMID:11470404; null, systematic mutation set PMID:12140549
- KEL1: null, systematic mutation set PMID:12140549
- BUL2: null, classical genetics PMID:9931424; null, systematic mutation set PMID:12140549
- IES4: null, systematic mutation set PMID:12140549
- YDR203W: null, systematic mutation set PMID:12140549
- MET3: null, systematic mutation set PMID:12140549
- SNR5: null, classical genetics PMID:9182768
- HMX1: null, systematic mutation set PMID:12140549
- BUD7 (exomer complex subunit): null, systematic mutation set PMID:12140549
- YLR111W: null, systematic mutation set PMID:12140549
- FMP41 (Fmp41p): null, classical genetics, no obvious phenotypes observed for null mutant in FY1679, W303, or CEN.PK2 backgrounds PMID:10028186; null, systematic mutation set PMID:12140549
- YHL012W: null, homozygous diploid, systematic mutation set PMID:11470404; null, systematic mutation set PMID:12140549
- YBL028C: null, systematic mutation set PMID:12140549
- COX15: null, systematic mutation set PMID:12140549
- GPB2: null, systematic mutation set PMID:12140549
- IMG1: null, systematic mutation set PMID:12140549
- OSH3: null, classical genetics PMID:11238399; null, systematic mutation set PMID:12140549
- RQT4: null, classical genetics PMID:10375630; null, systematic mutation set PMID:12140549
- YNCG0003C: null, systematic mutation set PMID:24453985
- HHT1: null, systematic mutation set PMID:12140549
- DLD2: null, systematic mutation set PMID:12140549
- AIM39: null, systematic mutation set PMID:12140549
- GSP2: null, classical genetics PMID:8455603; null, systematic mutation set PMID:12140549
- AXL2: null, classical genetics PMID:8846915; null, systematic mutation set PMID:12140549
- DFP2: null, systematic mutation set PMID:12140549
- SAF1: null, systematic mutation set PMID:12140549
- GPM3: null, systematic mutation set PMID:12140549
- MIX14: null, systematic mutation set PMID:12140549
- ACF2: null, systematic mutation set PMID:12140549
- AIM4: null, classical genetics PMID:10407271; null, systematic mutation set PMID:12140549
- SSH4: null, systematic mutation set PMID:12140549
- RIB1: null, systematic mutation set PMID:12140549
- YMR320W: null, systematic mutation set PMID:12140549
- TGL5: null, systematic mutation set PMID:12140549
- YIA6: null, systematic mutation set PMID:12140549
- PRM10: null, systematic mutation set PMID:12140549
- TIF3: null, systematic mutation set PMID:12140549
- YCK1: null, systematic mutation set PMID:12140549
- CWP1: null, systematic mutation set PMID:12140549
- MRX8: null, systematic mutation set PMID:12140549
- EXG2: null, systematic mutation set PMID:12140549
- TYW1: null, homozygous diploid, systematic mutation set PMID:11470404; null, systematic mutation set PMID:12140549
- YNCD0013C: null, systematic mutation set PMID:24453985
- YPR197C: null, systematic mutation set PMID:12140549
- COX20: null, classical genetics PMID:10671482; null, systematic mutation set PMID:12140549
- BAT2: null, classical genetics PMID:8798704; null, systematic mutation set PMID:12140549
- IRC10: null, homozygous diploid, systematic mutation set PMID:11470404; null, systematic mutation set PMID:12140549
- PMT3: null, classical genetics, mutant has no obvious growth phenotype PMID:8585318; null, systematic mutation set PMID:12140549
- ARA1: null, classical genetics PMID:11306085; null, systematic mutation set PMID:12140549
- YNCG0005W: null, systematic mutation set PMID:24453985
- PAM1: null, systematic mutation set PMID:12140549
- YPL073C: null, systematic mutation set PMID:12140549
- LDB16: null, systematic mutation set PMID:12140549
- YOL164W-A: null, systematic mutation set PMID:16510898
- RPS2: reduction of function, classical genetics PMID:31062022
- DSC3: null, systematic mutation set PMID:12140549
- SPH1: null, classical genetics PMID:9443897; null, systematic mutation set PMID:12140549
- UBX4: null, systematic mutation set PMID:12140549; null, classical genetics PMID:11274415
- PXP1: null, systematic mutation set PMID:12140549
- MRPL22: null, systematic mutation set PMID:12140549
- AQY2: null, classical genetics PMID:11113969; null, systematic mutation set PMID:12140549
- PEP4: null, systematic mutation set PMID:12140549
- YDR249C: null, systematic mutation set PMID:12140549
- SKO1: null, systematic mutation set PMID:12140549
- UPF3: null, systematic mutation set PMID:12140549; null, systematic mutation set PMID:15994967
- ELF1: null, systematic mutation set PMID:12140549
- BNS1: null, systematic mutation set PMID:12140549
- DAP1: null, systematic mutation set PMID:12140549
- YHR138C: null, systematic mutation set PMID:12140549
- CBR1: null, systematic mutation set PMID:12140549
- ATG10: null, systematic mutation set PMID:12140549
- SEC66: null, systematic mutation set PMID:12140549
- MIC26: null, systematic mutation set PMID:12140549; null, classical genetics PMID:11274415
- ACH1: null, systematic mutation set PMID:12140549
- YBL071C-B: null, systematic mutation set PMID:16510898
- GEP3: null, systematic mutation set PMID:12140549
- YLR456W: null, systematic mutation set PMID:12140549
- AEP1: null, systematic mutation set PMID:12140549
- AIR1: null, systematic mutation set PMID:12140549
- ATG2: null, systematic mutation set PMID:12140549
- CCZ1 (Ccz1p): null, classical genetics PMID:10407278; null, systematic mutation set PMID:12140549
- NPL4: null, systematic mutation set PMID:12140549
- EKI1: null, classical genetics PMID:10329685; null, systematic mutation set PMID:12140549
- RMR1: null, systematic mutation set PMID:12140549
- VMA6: null, systematic mutation set PMID:12140549
- FYV7: null, systematic mutation set PMID:12140549
- CTL1: null, systematic mutation set PMID:12140549
- SMC3: reduction of function, classical genetics PMID:18653893
- YOL118C: null, classical genetics PMID:10407273; null, systematic mutation set PMID:12140549
- SYH1: null, systematic mutation set PMID:12140549
- PUT7: null, systematic mutation set PMID:12140549
- NOP6 (Nop6p): null, systematic mutation set PMID:12140549
- YNL303W: null, systematic mutation set PMID:12140549
- BPT1: null, systematic mutation set PMID:12140549
- ASR1: null, systematic mutation set PMID:12140549; null, classical genetics PMID:15117954
- YOR041C: null, systematic mutation set PMID:12140549
- RRP8: null, systematic mutation set PMID:12140549
- GCN4: null, systematic mutation set PMID:12140549
- RPL24B: null, systematic mutation set PMID:12140549
- ALT2: null, systematic mutation set PMID:12140549
- YNL266W: null, systematic mutation set PMID:12140549
- SGS1: null, systematic mutation set PMID:12140549
- YCX1: null, systematic mutation set PMID:12140549
- CMR1: null, systematic mutation set PMID:12140549
- YNCE0027C: null, systematic mutation set PMID:24453985
- SUR1: null, systematic mutation set PMID:12140549
- RGA2: null, systematic mutation set PMID:12140549
- YNCP0023W: null, systematic mutation set PMID:24453985
- HAP2: null, systematic mutation set PMID:12140549
- ESC8: null, systematic mutation set PMID:12140549
- SOL2: null, classical genetics PMID:8725220; null, systematic mutation set PMID:12140549
- AKL1: null, systematic mutation set PMID:12140549; null, classical genetics PMID:9636180
- CYS4: null, systematic mutation set PMID:12140549; null, systematic mutation set PMID:20413493
- YKR032W: null, systematic mutation set PMID:12140549
- DGA1: null, classical genetics PMID:11751830; null, systematic mutation set PMID:12140549
- DMO1 (Dmo1p): null, systematic mutation set PMID:12140549
- YLR124W: null, classical genetics PMID:11054824; null, homozygous diploid, systematic mutation set PMID:11470404; null, systematic mutation set PMID:12140549
- CHC1: null, systematic mutation set PMID:12140549
- PGD1: null, classical genetics PMID:7975891; null, systematic mutation set PMID:12140549
- UBS1: null, systematic mutation set PMID:12140549
- RAI1: null, systematic mutation set PMID:12140549
- SLI1: null, systematic mutation set PMID:12140549
- AHC2: null, systematic mutation set PMID:12140549
- YGR153W: null, homozygous diploid, systematic mutation set PMID:11470404; null, systematic mutation set PMID:12140549
- YDL071C: null, systematic mutation set PMID:12140549
- YOR024W: null, systematic mutation set PMID:12140549
- YKR104W: null, systematic mutation set PMID:12140549
- TLG2: null, classical genetics PMID:10028187; null, systematic mutation set PMID:12140549
- YNCG0040C: null, systematic mutation set PMID:24453985
- PFK1: null, classical genetics PMID:2965996; null, systematic mutation set PMID:12140549
- SLM5: null, systematic mutation set PMID:12140549
- RRT6: null, systematic mutation set PMID:12140549; null, classical genetics PMID:11788967
- YBR242W: null, systematic mutation set PMID:12140549
- EMC6: null, systematic mutation set PMID:12140549
- IMG2: null, systematic mutation set PMID:12140549
- YGL039W: null, systematic mutation set PMID:12140549
- TVP15 (Tvp15p): null, systematic mutation set PMID:12140549; null, classical genetics PMID:16107716
- AZF1: null, classical genetics PMID:7975891; null, systematic mutation set PMID:12140549
- RPL20A: null, systematic mutation set PMID:12140549
- YLR123C: null, homozygous diploid, systematic mutation set PMID:11470404; null, systematic mutation set PMID:12140549
- GIM5 (Gim5p): null, classical genetics PMID:9463374; null, systematic mutation set PMID:12140549
- YOR105W: null, systematic mutation set PMID:12140549
- PHO2: null, classical genetics PMID:3303332
- LAG2: null, classical genetics PMID:9090058; null, systematic mutation set PMID:12140549
- CIM1: null, homozygous diploid, systematic mutation set PMID:11470404; null, systematic mutation set PMID:12140549
- YNCE0010W: null, systematic mutation set PMID:24453985
- YPR1: null, classical genetics PMID:11306085; null, systematic mutation set PMID:12140549
- PCD1: null, homozygous diploid, systematic mutation set PMID:11470404; null, systematic mutation set PMID:12140549
- YJL047C-A: null, systematic mutation set PMID:16510898
- DSF2: null, systematic mutation set PMID:12140549
- RPS16A: null, systematic mutation set PMID:12140549
- VTA1: null, systematic mutation set PMID:12140549
- PRX1: null, systematic mutation set PMID:12140549
- SSP2: null, homozygous diploid, systematic mutation set PMID:11470404; null, systematic mutation set PMID:12140549
- LEO1: null, systematic mutation set PMID:12140549
- YNCG0021W: null, systematic mutation set PMID:24453985
- ILV2: null, systematic mutation set PMID:12140549
- NMA1: null, systematic mutation set PMID:12140549
- MDJ2: null, systematic mutation set PMID:12140549
- YNR064C: null, systematic mutation set PMID:12140549
- HTA2: null, systematic mutation set PMID:12140549
- MSL1: null, systematic mutation set PMID:12140549
- FAR7: null, systematic mutation set PMID:12140549
- RAD5: null, classical genetics PMID:1324406; null, systematic mutation set PMID:12140549
- ENV9: null, systematic mutation set PMID:12140549
- YNCG0011W: null, systematic mutation set PMID:24453985
- YJL206C: null, classical genetics PMID:11353088; null, systematic mutation set PMID:12140549
- APQ13: null, systematic mutation set PMID:12140549
- YDR169C-A: null, systematic mutation set PMID:16510898
- SIR2 (NAD-dependent histone deacetylase SIR2): null, systematic mutation set PMID:12140549
- OCA5: null, systematic mutation set PMID:12140549
- YNCK0014W: null, systematic mutation set PMID:24453985
- RNR1 (ribonucleotide-diphosphate reductase subunit RNR1): null, systematic mutation set PMID:12140549
- YCL022C: null, systematic mutation set PMID:12140549
- SMM1: null, systematic mutation set PMID:12140549
- UBP1: null, homozygous diploid, systematic mutation set PMID:11470404; null, systematic mutation set PMID:12140549
- SSF2: null, systematic mutation set PMID:12140549
- YOL079W: null, systematic mutation set PMID:12140549
- RPP1B: null, classical genetics PMID:1601875; null, systematic mutation set PMID:12140549
- LOG1: null, systematic mutation set PMID:12140549
- SBP1: null, systematic mutation set PMID:12140549
- YJL027C: null, systematic mutation set PMID:12140549
- YND1: null, systematic mutation set PMID:12140549
- YNCD0021C: null, systematic mutation set PMID:24453985
- PPX1: null, classical genetics PMID:7860598
- YDR521W: null, systematic mutation set PMID:12140549
- MUK1: null, systematic mutation set PMID:12140549
- YNCK0011C: null, systematic mutation set PMID:24453985
- MAP2: null, systematic mutation set PMID:12140549
- CPR2: null, classical genetics PMID:9371805; null, systematic mutation set PMID:12140549
- CDH1: null, classical genetics PMID:9334304; reduction of function, classical genetics PMID:9288748; null, systematic mutation set PMID:12140549
- HOB2: null, systematic mutation set PMID:12140549
- RPS28B (40S ribosomal protein eS28 RPS28B): null, systematic mutation set PMID:12140549
- MAG2: null, systematic mutation set PMID:12140549
- ATP25: null, systematic mutation set PMID:12140549
- YDL218W: null, systematic mutation set PMID:12140549
- SHH4: null, systematic mutation set PMID:12140549
- TOM71 (protein channel TOM71): null, systematic mutation set PMID:12140549
- NUP60: null, systematic mutation set PMID:12140549; null, classical genetics PMID:11425876
- RET2: null, systematic mutation set PMID:20413493
- NGL2: null, systematic mutation set PMID:12140549; null, classical genetics PMID:12358428
- YKL096C-B (uncharacterized protein): null, systematic mutation set PMID:16510898
- GIT1 (Git1p): null, systematic mutation set PMID:12140549
- IKS1: null, systematic mutation set PMID:12140549
- TMT1 (trans-aconitate 3-methyltransferase): null, systematic mutation set PMID:12140549
- PMC1: null, systematic mutation set PMID:12140549
- PGC1: null, systematic mutation set PMID:12140549
- NOP12 (rRNA-processing protein NOP12): null, classical genetics PMID:11452019; null, systematic mutation set PMID:12140549
- AIM29 (Aim29p): null, systematic mutation set PMID:12140549
- PHB1: null, systematic mutation set PMID:12140549; null, classical genetics PMID:12882345
- OLA1: null, systematic mutation set PMID:12140549
- PEX19 (Pex19p): null, systematic mutation set PMID:12140549
- PIF1 (DNA helicase PIF1): null, systematic mutation set PMID:12140549
- YNCE0026W: null, systematic mutation set PMID:24453985
- YMR158C-A (uncharacterized protein): null, systematic mutation set PMID:12140549
- SNO1: null, systematic mutation set PMID:12140549
- ATF1 (alcohol O-acetyltransferase): null, systematic mutation set PMID:12140549
- AMA1: null, homozygous diploid, systematic mutation set PMID:11470404; null, systematic mutation set PMID:12140549
- AAD14: null, classical genetics PMID:10572264; null, classical genetics PMID:11113969; null, systematic mutation set PMID:12140549
- ATG1: null, systematic mutation set PMID:12140549
- VBA3: null, systematic mutation set PMID:12140549
- TDA3: null, systematic mutation set PMID:12140549; null, systematic mutation set PMID:20413493
- HXT10: null, systematic mutation set PMID:12140549
- SUA5: null, classical genetics PMID:1325384; null, classical genetics, extremely slow growth PMID:19287007
- ECM19 (Ecm19p): null, systematic mutation set PMID:12140549
- YPL182C: null, systematic mutation set PMID:12140549
- ADE17: null, systematic mutation set PMID:12140549
- YLR311C: null, systematic mutation set PMID:12140549
- NAM8: null, classical genetics PMID:1603056; null, systematic mutation set PMID:12140549
- CBP1: null, systematic mutation set PMID:12140549
- MRX20: null, systematic mutation set PMID:12140549
- GDA1: null, systematic mutation set PMID:12140549
- AIM9: null, systematic mutation set PMID:12140549
- HXT2: null, classical genetics PMID:2233722; null, systematic mutation set PMID:12140549
- PUN1: null, systematic mutation set PMID:12140549
- PHO81: null, systematic mutation set PMID:12140549
- LDB17 (Ldb17p): null, systematic mutation set PMID:12140549
- FMO1: null, systematic mutation set PMID:12140549
- GCR2: null, systematic mutation set PMID:12140549
- TRN1 (tRNA-Pro): null, systematic mutation set PMID:24453985
- NNR1: null, systematic mutation set PMID:12140549
- MPP6: null, systematic mutation set PMID:12140549
- MBP1: null, systematic mutation set PMID:12140549
- YPR148C: null, systematic mutation set PMID:12140549
- POC4 (Poc4p): null, systematic mutation set PMID:12140549
- PAU8: null, systematic mutation set PMID:12140549
- HIS5: null, systematic mutation set PMID:12140549
- HOP2: null, systematic mutation set PMID:12140549
- GAS3 (putative 1,3-beta-glucanosyltransferase): null, systematic mutation set PMID:12140549
- TRS33: null, systematic mutation set PMID:12140549
- IDP3 (isocitrate dehydrogenase (NADP(+)) IDP3): null, systematic mutation set PMID:12140549
- YPL113C: null, homozygous diploid, systematic mutation set PMID:11470404; null, systematic mutation set PMID:12140549
- ROG1: null, classical genetics PMID:10806424; null, homozygous diploid, systematic mutation set PMID:11470404; null, systematic mutation set PMID:12140549
- CUE1: null, systematic mutation set PMID:12140549
- YKL102C: null, systematic mutation set PMID:12140549
- BUD28: null, systematic mutation set PMID:12140549
- REC114: null, systematic mutation set PMID:12140549
- RPD3: null, systematic mutation set PMID:12140549
- PET20: null, systematic mutation set PMID:12140549
- YBP1: null, systematic mutation set PMID:12140549
- BIO3: null, systematic mutation set PMID:12140549
- TDA10: null, systematic mutation set PMID:12140549
- YMR153C-A: null, systematic mutation set PMID:12140549
- ANY1: null, homozygous diploid, systematic mutation set PMID:11470404; null, systematic mutation set PMID:12140549
- XRS2: null, systematic mutation set PMID:12140549
- MSO1: null, systematic mutation set PMID:12140549
- YGL007C-A: null, systematic mutation set PMID:16510898
- INO80: null, classical genetics PMID:10361278
- PRM1: null, systematic mutation set PMID:12140549
- DXO1 (Dxo1p): null, systematic mutation set PMID:12140549
- YGL199C: null, systematic mutation set PMID:12140549
- RQC2: null, systematic mutation set PMID:12140549
- URA4: null, systematic mutation set PMID:12140549
- CRH1: null, classical genetics PMID:9818723; null, classical genetics PMID:9717239; null, systematic mutation set PMID:12140549
- ANP1: null, systematic mutation set PMID:12140549
- SIP2: null, systematic mutation set PMID:12140549
- YNCM0035C: null, systematic mutation set PMID:24453985
- PEX11: null, classical genetics PMID:7721939; null, systematic mutation set PMID:12140549
- AAT2: null, systematic mutation set PMID:12140549; null, systematic mutation set PMID:20413493
- PET130: null, systematic mutation set PMID:12140549
- MET28: null, systematic mutation set PMID:12140549

Further genes annotated to more specific terms (1):
- STT4 (1-phosphatidylinositol 4-kinase STT4)
